Organism: Homo sapiens
Source: Harmonizome dataset TISSUES Curated Tissue Protein Expression Evidence Scores
Set type: tissue
Association: protein-tissue associations by integrating evidence from manual literature curation
Measurement: association by literature curation

Genes (1437):
STRIP2, WNK4, SLC22A8, GALNT6, TXNDC9, PSMD13, TGFA, TMEM39A, TXNDC15, XRN1, MORF4, MTTP, CYP4A22, RORC, BTD, DISP1, EVC2, ADM2, SLC7A13, SLC30A4, NONO, TBC1D7, MOCS1, HHLA2, NECTIN3,
SIRPA, CACTIN, FGF9, F2RL1, NDUFS1, C5orf15, PCTP, INSRR, ADPGK, PKD1L2, TBX3, COQ3, LTAP1, CRHBP, ARHGAP10, PMPCA, FXYD4, ZNF365, LPCAT2, MTNAP1, C1orf198, C1GALT1, PCK1, CD99, FASTKD4,
IFRD2, PLA2G15, VTI1B, RNPS1, ERH, NUGGC, RNASEL, SLF2, TNNI1, INSC, TMEM53, ACTR1A, NDUFA8, SMARCAD1, RPA3, COL18A1, ACSM3, DNAJC25-GNG10, AGXT2, SULT1A4, SLC10A7, GTF2F2, YIPF5, KLHDC7A, SLC13A3,
YTHDF2, AQP1, TRAM1, BRAP, TMEM38B, COL4A4, FBXO11, CHDH, ZNF396, CAPZA2, NPDC1, EARS2, PCDHB14, QPRT, CALM3, PROM2, ARHGAP5, LRP6, KLHDC2, DLAT, NPR3, SLC22A9, SPR, MYO3B, NSL1,
PGAP2, MLH1, RBBP6, RAB5B, CDKN1B, MBOAT7, SLC3A1, RGS9, IDH1, SUMO3, USH1C, SEC63, DPYS, PAX8, MAT2A, PPP2R5C, PLA2R1, SPECC1L, SELENOF, NOB1, LYZ, EMILIN2, IRS4, ANK3, PM20D1,
HIKESHI, POLR2C, MTMR14, SCYL3, SPHK1, ANKRA2, SNX10, PRG4, TFB1M, DCTN5, ZNF213, KANK4, DMRTA1, PIGP, CERS2, ASPA, PGA4, TAB2, GC, CEP57, GRK4, CCM2, SLC7A11, SNX21, TSHZ1,
BCL7A, SLC20A1, ASAH1, DIP2C, SULT1A3, ATP6V0D2, LYG1, RBCK1, AQP3, TBCD, MEAK7, FAAH2, VKORC1, GPX3, SLC22A3, RPLP2, KLF15, GAA, COL4A3, CYP27B1, MAPK14, NVL, GPAT3, PFKFB3, ICE2,
STAU1, AKR1A1, SLC22A6, SLC29A3, ARMH4, STIM2, DIDO1, CWC15, MITF, POP5, HGD, PPP2R5D, UPP2, GIGYF2, HEPACAM2, NOXA1, VKORC1L1, MGST3, TRPM6, ZFHX4, RPS24, SLC39A1, SPATA13, KCNS3, ALDH7A1,
CRIPTO, DPCD, CXCL8, PLVAP, IGSF8, ATP5F1E, NAALADL2, TIMP3, RILP, BBS1, RNASE2, UBASH3B, FARS2, OCRL, PARK7, PSPH, TAF1A, HERPUD2, PQBP1, CRCP, ZYX, FAM151A, MR1, SLC17A3, GYS1,
TFEB, TSC22D1, CENPS, NDUFV1, CA12, LARGE2, SLC2A9, SIGMAR1, RIBC2, EGF, PRKCG, GIN1, TMEM154, SNX11, SLC6A19, UBR4, FADS1, PRUNE2, SLC26A6, AVEN, AAAS, ALDH3B1, SLC66A2, FAM114A1, CLIC4,
SLCO1C1, NOX4, SRRT, CLTRN, GHRL, LDHB, TMEM106A, SLC25A36, ASB3, ADM, PARP3, ANP32A, PDPK1, GPR137B, CTNNA1, CYP4A11, PYROXD1, DPH2, SLCO4A1, USP5, DYNC2LI1, FBXO9, TLE1, IGLV3-21, GUCY1A1,
NCLN, ARSF, HOXD8, SLC9A3, RPL8, PPP1CA, ASB2, IYD, SLC30A8, ATP2A2, METRN, SLC17A1, DHRS7B, ATP6AP1, PCSK7, TKFC, RTL4, WRAP53, KYAT1, KDF1, NR3C1, GTF3C5, CD40, PGRMC2, FN3K,
SLC35H1, PIP5K1B, CNDP2, NUPR1, GLIPR1, KCNE4, ETV1, TRAF3IP2, TRIO, UNC13B, NCAPH, SLC47A2, UBL5, RXRA, ZNF618, ATRAID, DYRK4, SLC25A1, CDK5RAP3, PIP4P2, RNF24, LMNA, KCNJ15, NAA60, ATP1B1,
MMP7, PLOD2, RABAC1, THRB, TNFRSF11B, HNF4G, SNAP47, LIPC, CA7, OTUD5, CLDN15, OPRD1, ZNF581, DBT, KCNQ1, OXA1L, NHERF2, NCAM1, AACS, EHHADH, ZNF493, OSR2, CAT, WAC, PAX2,
LFNG, MRPS30, LMF1, TMEM207, F2, GRHPR, FRMD3, NCOA1, SPTSSA, GUCY1B2, TUBGCP6, PHF11, CHMP4C, ADAR, LIMS3, ALDH18A1, ATP7A, ITGB5, NFE2L3, DOCK7, MAGEF1, TMED3, TOR3A, JMJD8, PPIL2,
SLC17A9, S100A16, SLC22A13, ALDH8A1, FAXC, ACSF2, PGAM5, NEDD9, RHCG, ZNF148, P2RY2, GM2A, NPHS2, PARD3, NME5, GFRA1, CD59, TVP23B, SLC22A15, ZRSR2, NPL, EFHB, OCIAD2, S100A5, CRYAB,
FER1L6, PDLIM7, CMKLR1, OXCT1, PPT2, DHTKD1, SLC39A5, WDR81, TMUB1, SLC2A2, HPSE, PORCN, PNISR, ABCB8, LGALS9, UBAP1, MRM3, ATAD3C, MME, YIPF6, NDUFV3, ARSD, LYSMD3, HEG1, CAPN1,
PPP2CB, CCDC14, SNX8, TNFRSF9, HEATR6, NAPSA, CTNS, PARD6A, SAV1, GINS4, PGM1, FPGT, PCSK5, GMPPA, KCNJ1, EIF4G2, KLHL14, ARID4B, HDGFL2, WWC2, SACK1D, METTL1, ZCCHC17, GGT1, PRCP,
PMEPA1, BIRC7, KISS1R, ZHX1, DHX32, BCR, ABHD14B, TSPAN13, SURF1, KLRC1, SYMPK, MRAP2, KAT14, AHCYL1, FBLN5, SLC7A9, HIF3A, PAWR, NDUFS5, POLN, PKN1, IL10RB, NAGK, DIS3L, SENP8,
RBMX, PAFAH1B1, PLAAT3, TRIP10, ELAPOR2, SAR1A, RARRES2, RPP14, CABIN1, OPA3, VIL1, CRYZ, CHIA, STEAP3, BZW2, CCNQ, LDHA, MASP2, ZDHHC9, SLC24A5, CPT1C, SMN1, RDH12, RRN3, CDCA8,
SLC6A12, CALM1, MBIP, SERTAD4, PSAP, DDTL, IRX2-DT, SERHL2, TRIM6, ATP5MF, GATB, PLG, REXO2, NGRN, HOGA1, BICDL1, RND3, TYK2, ENO1, UNC93B1, NUB1, USB1, RITA1, VEGFA, HPS6,
ABCC4, NAP1L2, SCRN3, SH3GLB1, SOX13, SEC14L2, TRMT10C, CLCNKA, GLYATL1, MLC1, GFAP, HOXD4, NEMF, NUDCD2, STARD3NL, LYPD1, AKAP5, DPY19L2, SLC27A2, CC2D1A, GPRC6A, SLC5A2, PIM1, DIO1, MAN1A1,
UQCRFS1, E2F4, FN3KRP, WFDC1, SLC4A11, MUTYH, GLYAT, TST, XPNPEP2, XRCC6, FTCD, POLR2L, SCAF11, COCH, RNASE7, DHH, GTPBP4, SCN3A, GSS, ACVR1B, AFAP1, STC1, TAFA1, MOGAT1, KLHL22,
MROH7, FYRD1, HINT2, SH3BGRL, QTMAN, GOLM2, C1orf115, NEURL4, AGRN, CLK4, PDZK1IP1, FAHD1, WDR83, CLIC5, IRX2, PCCB, NEK6, BAG6, BRMS1, CAP1, WDFY3, HES1, DOCK4, MTFR2, SLC34A1,
TRPV6, PTGER3, MID2, MRPS11, PTPRO, CSTF2, CORO1A, PLEKHO1, STMN1, FUT5, PARP6, RINL, ZCCHC4, CDH16, RPL27, RUSF1, GRINA, VEPH1, SLC28A1, SLC15A2, FAM171A1, SLC23A1, STMN2, APOBEC3G, NFATC3,
ST7, DIAPH3, ACP2, CLPTM1, EPO, ATP6V0B, DNAJB6, GBA2, SLC22A5, TRIB1, BNIP3L, TREH, COLEC11, RPL27A, RPL14, ELMOD1, SLC4A10, SPAG9, FN1, RBM5, P2RX4, PCYOX1L, ACER3, YIPF2, DNAJA2,
LOXL2, ASS1, CHMP6, LIMS1, FPR1, NRG1, PRMT2, TRIM34, GLIS2, ILDR1, RPS16, TUFT1, TMEM52B, RPA2, BOLA2B, LRRN4, IGSF11, HSP90AA1, TNFRSF1B, PAIP1, TP53, CDKN2C, LMF2, LRP2, PACS1,
DHRS12, SLC60A2, CLDN10, CYP4V2, XXYLT1, ESYT1, ARL17B, TIMM8A, TSEN34, ARMCX3, BHMT2, BMPR2, UGT1A10, RABL6, TRAF2, SCGB1A1, POU5F1B, USP34, CTSF, CARNS1, PTGER1, OSTF1, TMEM163, NR2F6, RPL36,
ACOT4, CCNI, MLPH, TCEA1, SKIL, ARHGEF28, SDC1, ARL4C, CGGBP1, SF3B2, MRPL49, CD70, SCNN1B, VHL, FSTL5, AARS1, MCCD1, ZNF236, TFDP2, KRTCAP2, TRIP6, CXCL5, NEDD4L, COTL1, GPHN,
CALCR, TRIM46, SLC39A7, ZNF345, CTBP2, FBXO6, NPR2, MALL, NRAS, DNAJC25, KLHL3, MALT1, PRODH, CSRNP1, AHNAK2, ARF1, GRHL3, FLII, TSPAN15, ACMSD, TWF2, HYAL2, PGGT1B, GAPDH, CEP104,
DNM3, ARHGEF10L, CSF1, NFKBIA, MPPED2, TKT, KIAA0319L, DYNC1I2, QSOX1, TAB3, KALRN, MICU1, ACTB, CCT3, OSBP, CASR, GNAI2, COL4A5, EPHB1, NEU1, UMOD, PDE7A, UGT3A1, ECI2, VPS72,
NUDC, FOLR1, SNX9, GBF1, CALB1, DOCK6, USP21, SLC28A2, ARHGEF40, KATNAL1, RLIM, PLEKHM2, EPS8L2, SMS, MCCC1, AKIP1, GRWD1, QPCTL, GRB10, USF1, RNF8, PGA3, RANBP6, THRA, AIF1L,
NPHP4, NR3C2, LYSMD4, DFFA, DDX54, ZNF841, CNOT8, SMOX, TP53BP2, SUPT20H, CLDN19, SLC7A8, HNF4A, HCAR1, NCOA7, COX6B1, CBX5, STAT3, GPX1, SLC7A10, FABP1, SERPINA1, TMEM175, RMND1, LLPH,
CALCOCO2, RNF19B, LZIC, TFF1, NIBAN1, ANAPC13, TM4SF18, ATP6V0A4, ZNF215, TNS3, KRT33B, PRUNE1, KIFC1, HES4, PSMB5, RPP30, SYNCRIP, ICAM1, VIPAS39, SLC14A2, CTC1, GPR17, ATP13A1, CALM2, GALNT10,
TNS2, STK11, CLCN5, F8, FKBP14, FUT6, ATG7, MRM1, APBB2, DNAH6, CPSF6, HKDC1, PEX5L, GALNT11, SLC6A18, PKHD1, ERLEC1, ZNF335, SLC16A4, FEM1A, SMAD1, HAVCR1, APRG1, FGF13, SYCP2,
DDAH1, BHMT, AP2M1, FXYD2, MCCC2, ETNPPL, DEPDC7, SLC23A2, MED21, COMMD1, CUL2, ACAT2, STK11IP, HAO2, BNIP1, AQP2, GATM, APC2, SLC22A7, SLC13A2, KRIT1, AMBP, TTC19, SMAD2, APAF1,
AQP6, OAT, PML, HDAC8, ABI3, PCSK6, STC2, CRELD1, ZNF639, UBE3A, CYP27A1, CDH6, ZHX2, MMP21, MUC20, FSTL1, SERF2, TMEM9, DDX39B, PHACTR3, MIR1273D, GYPA, ITSN1, EDN2, GRIK4,
TXNDC12, SLC35F6, KCNV1, CTHRC1, TMEM11, FKBP9, COBLL1, NPR1, KCNK3, SYNE1, STK40, SLC6A8, DYNLRB1, PFKL, KRT8, VAV2, SGSH, NTM, LSM3, SET, TSNARE1, CTXN3, RANGAP1, MTCH1, LRG1,
EPHB2, SLC33A1, ALB, DKK3, DMTN, TMEM63A, NUDT16, NECAB1, GDE1, PLAU, CCDC134, TRPV4, RNLS, PDAP1, ZNF343, GALC, IRF5, DMRT2, C1orf56, CGNL1, ZNG1A, IL6R, PRPF31, PRMT9, UCKL1,
AGTR2, OSTC, CTSV, PLXNA4, KCNK10, LMBR1L, PKM, SF1, CDK5RAP2, NEK1, PAM, SLC5A10, PCCA, GDF3, NAT14, TPD52L2, PLCD4, NCK1, RHPN2, UFL1, DNAJC22, ZMIZ2, C2orf15, CERKL, PLAA,
UGT2B7, NECAP1, AURKA, RNF34, GPR146, POLR2J, PTH1R, KL, RAP1A, MRPS5, DPP4, VPS16, SHISA5, TMX2, PTGR1, YBX3, SLC2A6, TOR1A, CLDN8, MGAT1, PISD, PEAK1, RILPL2, AVPR2, SLC12A3,
PLLP, KLK1, BPTF, SC5D, ATP5PF, CRTAP, NR2F2, PAQR3, GRN, CYP2C8, CARD8, GDNF, RBBP7, RGS9BP, SLC1A5, TNRC6A, IDI1, SCNN1G, CDCP1, NOL7, ZNF438, RABEP1, PEX2, ARSL, CTSD,
AUNIP, NRP1, ZNF350, TINAGL1, PLSCR1, ACSM5, POPDC2, GPATCH4, KCNJ10, GRTP1, TMEM161A, RAB6A, ARPP21, POC1B, DDT, AXIN1, MS4A12, MYDGF, NF1, EPC2, TOR1B, P3H4, NPRL2, KIF2C, TRMT2A,
PPFIA2, ADAM15, MAPRE3, ANAPC15, ASPM, ARG2, RNF216, AZIN1, CHURC1, TSPAN2, AGPAT2, AMOTL2, MRPS6, DUSP6, OPCML, PODN, CFLAR, MMADHC, SLC35B3, MKLN1, WARS2, TRPC4, CYGB, PAQR5, COL6A1,
ESRRG, SNX24, TAF10, NOS2, INVS, STIP1, LIN7B, RGS3, KNSTRN, BBS4, MYO1C, TRAK1, PSMC3, PTMS, RHBDF2, STXBP2, CYRIA, IRF3, SNRPN, SHISA4, EGFL7, EYA1, CHMP5, PGM2, GGT6,
P2RX5, KCNK5, CASK, BLTP2, BSND, ARAF, PTPRA, CD320, APLN, TINAG, MIOX, GHITM, SCAND2P, KGD4, PJA1, SLC34A3, ATP6V1B1, VMP1, ZFAND6, SLC26A1, ERG28, KCNJ16, EFHC1, NOX5, ACSM2A,
GPRASP2, ZC3HAV1, SLC36A2, PHACTR2, AGMAT, TLR4, MESD, VNN2, SERPINB7, AMY2B, HAMP, DDIT4, IL13RA2, UFM1, TMEM174, RGL3, DOK5, ELOVL1, SLC60A1, EPHX2, TIGD5, PATJ, SVIL, ZC3H11A, RNF186,
TEF, PRICKLE3, GAS2, ZNF219, B2M, GALNT9, ADRA2C, SNAPC1, CDAN1, TMSB10, ST13, RAN, DEFB1, SLC66A1, FXR2, IGFBP3, CLCF1, DAO, C11orf87, NDUFC2, GFPT2, STX5, SLC9A1, ANKRD13C, AIFM1,
HTRA2, PARP10, VAMP3, KCNH6, WASHC2C, NDUFA2, CA9, ELF5, BBOX1, AP2S1, MDK, RWDD3, FAF1, ZNF641, CNN3, POU5F1, CATSPERZ, AASDHPPT, NOAZFP, NOL3, RPS17, SLC22A11, NOL9, GCC2, TTPA,
TUFM, XYLB, SPP1, RPL23, ATP2A3, AGTRAP, CELSR1, CAV2, CYRIB, TGFBI, SPTLC1, SLC22A2, RBMXL1, CTSH, SLC38A7, SCTR, RAB6C, TPMT, RNF7, DPEP1, FNDC3B, SP100, GNL2, DPY19L2P2, ZSCAN26,
EPM2A, UBE2M, FBP1, NT5C3A, CYP4F2, TOM1L1, ZNF394, GFER, SLC22A12, EIF1B, CD55, DNPH1, VPS4A, TGM2, ATP6V1B2, RNASE1, RBPJ, KCNK1, SLC7A7, ZC3H14, MDH2, ROCK1, SRXN1, UGT1A9, SLC35A5,
KIF22, MED6, MED15, GNPDA2, ARL17A, KCNIP2, ATG4A, SLC38A5, SLC6A13, SPN, ENPEP, STX16, SULT1C2, SLC43A3, SLC4A9, SARDH, CNPPD1, RRP1, HYI, ZNF608, WDR77, KDELR3, MYO15B, HMOX2, SMARCA1,
MMP26, ATP6V1A, HSD11B2, GLI4, ZNF326, PNPLA1, RTTN, ABHD12, NR0B2, RAPGEF3, FHIP1B, TRIM45, ASPG, ZC3HC1, MICU2, PRKCI, BCAR3, CMTM4, SMN2, ZBTB20, AMACR, CASP9, ZNF385D, OGDHL, ATP6AP2,
KIRREL1, LRRC8E, EZR, CDCA7, PANK4, LEO1, NLRP2, ABHD12B, CCT8, MT2A, RAB42, EGFLAM, MSH5, PDZK1, RUBCN, STX4, ZNF354C, B3GALNT1, WNT5A, SLC13A1, CCNO, SLC4A4, MECOM, PMP22, ACOX2,
TPM3, TRIT1, BOLA2, GK5, SLC39A11, GAL3ST1, MTARC1, CLCNKB, ESRRA, RHEX, ZMYND10, GAS6, PEPD, GGPS1, IGBP1, PPFIA4, TNFRSF1A, HAUS4, SLC22A16, NMNAT3, KNG1, ABLIM1, CTH, LMO2, CALCOCO1,
ALDH4A1, PAAF1, CRIPT, RBP5, HNMT, SUCNR1, SCNN1A, RPL36AL, FANCG, EFCAB7, TMEM51, NDRG1, ZFAND3, GUCY1B1, ATP5ME, ATP5MG, DNASE1, LBH, TOMM34, SYNPO, MAIP1, PTPMT1, PSPC1, NDUFA12, HHIPL2,
TMEM216, ANTXR1, DCAF16, CENPW, PRMT6, ATP12A, ARHGAP8, C2, RTN3, MPST, SLC29A4, HSD17B11, CD151, SUCLA2, FLRT3, TRIM6-TRIM34, GGCT, SLC4A7, PC, SLC23A3, CLEC4E, LITAF, PAXBP1, SLCO3A1, NUTF2,
RBM25, COL4A6, HNRNPA1, HPS3, CLNS1A, RPL28, ITCH, RORA, FOXI1, EHBP1, DNAJB12, KLHL12

Gene list: kidney
1: One of a pair of vertebrate organs situated in the body cavity near the spinal column that excrete waste products of metabolism, in humans are bean-shaped organs about 4 1/2 inches (11 1/2 centimeters) long lying behind the peritoneum in a mass of fatty tissue, and consist chiefly of nephrons by which urine is secreted, collected, and discharged into a main cavity whence it is conveyed by the ureter to the bladder. 2: Any of various excretory organs of invertebrate animals. (BRENDA Tissue and Enzyme Source Ontology, BTO_0000671)
